Organism: Homo sapiens
Source: ChEA3 tissue library, all tissues
Content: genes co-expressed with the factor in samples of this tissue

Co-expressed genes (300):
ZNF429, PIGB, AP000349.1, AP000349.2, TAF5, CTC-278L1.1, BIRC2, XYLB, NUP50, PHC3, TOR1AIP2, NPFFR1, ZNF72BP, RFTN1P1, SMC2, HNRNPA1P64, LRRC28, CENPL, CEP192, RP1L1, ZNF492, UBTFL11, TEX9, TRAPPC3L, EIF4A2P3,
ZNF451, CENPI, AFG2A, RP11-18B3.2, CBX3P1, ZNF207, RP11-574E24.3, CEP295, RP11-744D14.1, XRCC2, MIER1, SETP17, KIAA0586, MCM8, RP11-749H20.3, HSD17B7, IQGAP1, SMC4, PARP1P1, AC093642.5, MGA, PRR11, RP11-101O6.2, CTD-2410N18.1, DIS3,
STIL, ERCC4, HERC4, MAPK1IP1L, PMCHL1, BRCA1, CASP2, FOXD2, GAPVD1, MMS22L, RP11-552O4.2, RBL1, ETNK1, CA5B, CC2D2B, ZNF849P, ZNF70, QTMAN, TCF23, RAB21, RP5-1063M23.3, MPV17L, RP11-278L15.6, WHAMMP3, NUP155,
CKAP2L, HSPA8P14, ZNF728, SMAD2, USP37, PTBP2, EIF4A2P4, DUSP19, ZNF383, SKA1, SAR1B, ING3, ADAM32, CTC-359D24.3, TRA2A, DR1, KIF14, LCLAT1, IQCF3, TBL1XR1, NFIA, HELB, DCAF10, ACTG1P4, PSMD10P1,
RIF1, RICTOR, ARHGAP11B, AGO3, PTPN2P1, MED13L, USP6NL, MDM4, CCDC125, PRXL2C, TPP2, NEIL3, CTXND1, BPTF, TMEM33, RPS4XP5, PAPOLA, PSMC1P9, RP5-1000K24.2, CYP46A1, OLA1P3, MZT1, TRAJ23, PRR3, RPS2P45,
CTD-2542C24.14, ZNF969P, CTD-2206N4.4, CSNK1A1, ZNF430, ZNF835, RP11-677N16.1, TRIM59, ATAD5, ZGRF1, PRPF3, USP46, KRIT1, TIGD1, PRR23D2, FNIP1, TSC22D2, KIF18A, PTEN, EDRF1, LYRM7, EEF1A1P36, RP11-113A11.1, INO80C, TMEM209,
ZC3H15, SPC24, KRR1, ZNF37A, CDCA2, KIF23, TRAPPC2, HERC2P4, MELK, STPG1, CDK13, LHFPL5, ZNF713, ZNF605, RRP15, SMURF2P1, ATAD2, ZNF280D, SPATA6L, WDR76, RPSAP63, POLQ, RP11-114G11.3, PBK, TERF2,
RP11-586E1.1, ZCCHC4, RO60, NGDN, RP11-455G16.1, FBXO48, ASPM, ZBTB8B, FBXO27, FRYL, NOM1, NUP58, ZSCAN22, CEP76, MOB1A, MPHOSPH9, HNRNPH1, PPP6R3, MTO1, ZDHHC13, CEP20, RP11-504P24.3, PTGR2, ARMCX1, SMYD4,
BRIP1, RBBP5, PCDHA9, TLK2, NCAPG, BLM, DLEU1, SLC19A3, KNTC1, LSM12, PGAM5, RP3-340B19.2, ATXN2, NUCLEOLINP1, GEN1, USF3, PDS5B, EIF4E, WDR93, MKLN1, ATL3, RGPD5, LCOR, NUGGC, CHD1,
METTL21EP, RP11-1016B18.1, SNRNP48, ECT2, PCDHGA8, ZNF100, TET2, GSTO2, GRK7, APLF, NOL9, NEMP1, TVP23C, BARD1, PDE6A, RPL21P3, UBXN2A, ALG10B, CNR2, HTN3, PDE12, ZNF716, RP11-362F19.2, ARHGAP11A, BIRC6,
PRSS40A, ERBIN, RP11-793H13.12, AP4S1, LDHAL6CP, ZNF154, RPS6KA5, MTCYBP16, CYP51A1, XPNPEP3, MRE11, RP11-64D22.1, ZNF233, SAR1A, NAA15, AC110926.4, FAM13B, ZNF714, CDR2, POLR3K, ATP8B3, POU5F2, AC156455.2, SMIM18, SLC25A16,
RP11-123C5.5, FER, WHAMM, FBXO15, RP11-10O17.1, AGBL1, CPLANE1, SBNO1, CCDC150, USP34, CCDC30, ZCCHC7, C4BPB, NOL11, BRI3BP, ZNF726, RAD51C, HAUS2, ZFX, FANCI, E2F2, F2RL3, NUP43, SSR1, PIKFYVE

Transcription factor: LIN54 (lin-54 DREAM MuvB core complex component)
